Organism: Homo sapiens
Source: miEAA, miRPathDB GO Biological process mature

microRNAs (95):
- hsa-miR-1-3p
- hsa-miR-17-3p
- hsa-miR-200b-3p
- hsa-miR-744-5p
- hsa-miR-101-3p
- hsa-miR-125a-5p
- hsa-miR-9-5p
- hsa-miR-185-5p
- hsa-miR-29b-3p
- hsa-miR-452-5p
- hsa-miR-144-3p
- hsa-miR-135a-5p
- hsa-miR-490-5p
- hsa-miR-34a-5p
- hsa-miR-128-3p
- hsa-miR-518c-3p
- hsa-miR-424-5p
- hsa-miR-96-5p
- hsa-miR-19a-3p
- hsa-miR-138-5p
- hsa-miR-497-5p
- hsa-miR-503-5p
- hsa-miR-19b-3p
- hsa-miR-29a-3p
- hsa-miR-142-3p
- hsa-miR-125b-1-3p
- hsa-let-7c-3p
- hsa-miR-541-5p
- hsa-miR-155-5p
- hsa-miR-218-5p
- hsa-miR-181a-5p
- hsa-miR-203a-3p
- hsa-miR-145-5p
- hsa-miR-21-5p
- hsa-miR-451a
- hsa-miR-15b-5p
- hsa-miR-604
- hsa-miR-148a-3p
- hsa-miR-204-5p
- hsa-miR-214-3p
- hsa-miR-133b
- hsa-miR-34c-5p
- hsa-miR-196b-5p
- hsa-miR-376c-3p
- hsa-miR-141-3p
- hsa-miR-27a-3p
- hsa-miR-200a-3p
- hsa-let-7c-5p
- hsa-miR-132-3p
- hsa-miR-892b
- hsa-miR-708-5p
- hsa-miR-487b-3p
- hsa-miR-124-3p
- hsa-let-7g-3p
- hsa-miR-130b-3p
- hsa-miR-574-3p
- hsa-miR-30a-5p
- hsa-miR-488-5p
- hsa-miR-199a-5p
- hsa-miR-192-5p
- hsa-miR-205-5p
- hsa-miR-15a-5p
- hsa-miR-494-3p
- hsa-miR-26a-5p
- hsa-miR-22-3p
- hsa-miR-6838-5p
- hsa-miR-100-5p
- hsa-miR-1181
- hsa-miR-224-5p
- hsa-miR-152-3p
- hsa-miR-181b-5p
- hsa-miR-106a-5p
- hsa-miR-130a-3p
- hsa-miR-199a-3p
- hsa-miR-223-3p
- hsa-miR-6770-3p
- hsa-miR-206
- hsa-miR-34a-3p
- hsa-miR-200c-3p
- hsa-miR-125b-5p
- hsa-miR-4799-5p
- hsa-miR-519a-3p
- hsa-miR-140-5p
- hsa-miR-182-5p
- hsa-miR-139-5p
- hsa-miR-668-3p
- hsa-let-7a-2-3p
- hsa-miR-146a-5p
- hsa-miR-16-5p
- hsa-miR-126-3p
- hsa-miR-129-1-3p
- hsa-miR-3191-5p
- hsa-miR-378a-3p
- hsa-miR-195-5p
- hsa-miR-429

microRNA set: positive regulation of protein modification process
